# ZBTB22 (zinc finger and BTB domain containing 22)

Organism: Homo sapiens
Source: ChEA3 tissue library, pancreas
Content: genes co-expressed with the factor in samples of this tissue

Co-expressed genes (300):
ZNF687, RNF220, THRA, TOM1, GORASP1, HDAC11, USP35, HDAC5, DGCR2, IRF2BP1, CNNM3, CCDC187, ACTR1B, BCR, ABHD12, PIK3IP1, NUCB1, RAB43, INPP5J, RNF41, TNK1, SLC7A4, EVI5L, LEMD2, TIE1,
ARL8A, IGSF8, KAT5, GTPBP1, RUSF1, URGCP, BBS1, RP11-154P18.2, TP53TG5, AP000925.2, RETREG2, SUN2, PGAP3, GHDC, KAT8, ACP2, CA15P2, PPP2R1A, BCAR1, PHF1, GAPDHP42, ZER1, SLC38A10, C2CD2L, FBXW5,
CHPF2, UBXN6, CLPTM1, SPANXN1, TIGD5, CASKIN2, SLC35C1, RP11-670E13.3, POU5F1P5, PATZ1, NLRP13, TBC1D9B, DDR1, OR1K1, HS6ST1, ERICH6B, NAGLU, MTND5P7, FBXW4, RP11-39E3.5, CRYGC, ARHGEF34P, FRG2HP, MTND4P7, RP4-562J12.1,
FRG2DP, UBA52P5, TMEM247, RP11-488L18.6, RP11-758G22.2, LRRC72, AC009518.3, RP11-515C16.1, OR2U1P, RP4-799G3.2, ARL2BPP10, HMGB1P32, XXBAC-B476C20.10, FRG1KP, AC009518.2, RP11-391J13.1, MGAT4D, POTEB2, TESK1, CNPPD1, RXRB, SHC1P2, MAN2B1, ARHGEF40, CTC-281M20.3,
SLC9B1P2, IL3, IL17RC, NUTF2P4, RP11-9M16.3, SLC9B1P4, KATNIP, KLHL22, RP11-449I17.9, RETREG3, RP11-344N17.9, RPL23AP63, RP11-126M14.1, RP5-1187M17.10, OXCT2P1, METTL21C, TMEM63B, SPANXD, CTBP2P2, TMEM8B, HNRNPA1P19, CAND2, SLC39A13, SGCZ, NUMA1,
RPL22P19, AC116050.1, ZBTB47, VPS51, WDR13, PRAMEF19, RP11-378J18.6, FAM219B, CRY2, SMG5, RP4-800M22.1, ZNF358, GUSB, ZNF101P1, FAM209A, NT5CP2, AGRP, ATP2B3, AC006033.22, AP000350.6, ARHGEF11, LRFN3, UBBP2, CUL9, RP4-631H13.4,
HTR2C, TECPR1, AL513122.2, FHIP1B, TMEM127, RP11-63A23.2, ARFGAP2, PELI3, MAN1B1, ZPBP, CORO7, RP11-72K17.2, SPANXN5, C11orf87, RP11-483E23.3, MAU2, SLC6A3, NT5CP1, SUB1P2, COQ8B, TRIM8, E4F1, SCARF2, TNXB, CNOT12,
SNX33, INSM2, ZFYVE27, PRPF40B, SETP10, VPS16, TFE3, YTHDF2P1, MGAT4EP, ANGPTL5, FZR1, SLC47A1P1, HMGB3P11, RP11-423E7.1, FDPSP3, RAB11FIP5, ABCB8, ATG9A, SPATA2, RP11-848P1.7, LRRC43, ZNF862, USP20, PCDHA7, GGT5,
PLGLA, RP3-354N19.3, PLEKHH3, NDUFAF4P1, PLXNB2, FLT4, RP13-638C3.6, DNAJC5, RP11-114G11.3, PI4KB, CACTIN, RP13-213K19.1, OR51B2, SCGB2A2, SGSH, CDIPT, USP19, ZNF282, RP11-480I12.2, CIC, TMEM129, CHAD, CTBP1, TRPC4AP, GPAT4,
MVP, KCTD2, PER1, RING1, PTGES3P2, FRS3, MTCO3P9, NDUFAF4P4, PDZRN3, PIGQ, ARHGEF17, TSPOAP1, RP11-236P24.1, RETSAT, GRN, SCN4B, HNRNPA1P72, DNAJB2, MAN2B2, TOM1L2, PKN1, H4C1, SCAMP4, ZNF513, PPP6R2,
PRKAB1, AP1B1, TMEM184B, LMF2, CAPN10, ZDHHC1, MEF2D, KRABD3, CHST1, TAOK2, LAMTOR3P2, PLPPR2, NCKAP5L, RP11-1212A22.1, MXD4, RP11-167N24.3, PHC2, ST6GALNAC6, TSKU, CTIF, CYB561, PTPN23, SH3GL1, PPP1R37, NIBAN2,
RP11-235P11.1, CUL7, AC010150.1, SGSM2, HPS1, CARD10, GLIS2, CROCCP4, RALGDS, WDR6, ZBED1, SH3GLB2, RUSC2, EPHA10, KLC2, PNMA8B, TSPAN3, PIP5K1C, KIFC3, MST1, FKBP8, RXRA, OGFOD1P1, ABCG1, FBXO31
